Gene set: 8-MG-BA
Species: Homo sapiens
Database: Harmonizome dataset COSMIC Cell Line Gene Mutation Profiles
Set type: cell line
Association: gene-cell line associations by mutation of gene in cell line
Measurement: gene mutation by data aggregation

Genes (304):
AARS2, ABCA13, ABCA4, ABCA5, ABI3BP, ABLIM3, ACOX2, ADAM18, ADAMTS6, ADAMTSL2, ADGRA3, ADGRG4, ADGRL4, AFG2B, AHNAK, AHNAK2, AKAP13, ALKBH8, AMY2A, ANO2, ANXA6, APBA2, APLF, APOA5, APP,
AQP12B, ARAP2, ARHGAP4, ASPH, ASXL3, ATF5, ATG2B, B3GLCT, B4GALNT4, BCAR1, BICDL1, BLID, BMPER, BSDC1, BTN1A1, C5AR1, CABLES1, CACNA1B, CD1B, CEACAM1, CECR2, CELF2, CENPE, CENPM, CHRNA6,
CHRNE, CKB, CLDN15, CLIP4, CNTLN, COL15A1, COL5A1, COL6A6, CPOX, CST9LP1, CTNNA1, CTSK, CYP26A1, D2HGDH, DAXX, DCAF15, DCAF5, DCHS2, DDX39B, DDX5, DENND4A, DHRS9, DLGAP1, DNAH1, DNAH11,
DNAH7, DNAJC13, DOCK8, DOP1B, DTNB, DTX2, EFCAB5, EIF4G1, EIF5B, ELAPOR2, ENAM, ENPP3, ENTREP3, EP400, EPPK1, ERCC5, ERLIN1, ESX1, EYA1, F8, FABP3, FAM120A, FAM124B, FAM182B, FEZF1,
FN1, FRY, FZD6, GABPA, GABRA2, GAS2, GIGYF1, GIPC3, GOLPH3L, GPAT2, GPR156, GPR32, GPR39, GPR65, GRAMD1A, GRM3, H1-5, HDDC3, HGSNAT, HOOK1, HYDIN, IFNG, IL21R, ISLR, ITIH1,
ITSN1, KANK1, KANK4, KAT6B, KIF13B, KIF24, KLC3, KLF11, KLK1, KMT2A, L3MBTL4, LMO7, LRP2, LRP5, LRRC37A3, LTBP1, LYSMD4, LZTR1, MACC1, MAP1LC3B2, MAP3K12, MAP6, MAST4, MCOLN2, MDC1,
MEGF9, MITF, MNMIP1, MPDZ, MR1, MTA3, MTF1, MTHFD1L, MTMR10, MTMR12, MUC12, MUC17, MUC19, MUC4, MUC6, MYH2, MYO1A, MYO7B, NADSYN1, NES, NF1, NHLH1, NLRP10, NLRP2, NLRP4,
NOL8, NPAS4, NPBWR2, NUMA1, NUP133, NUP98, OASL, ODAD1, OR12D2, OR2T27, OR2Z1, OR51F2, OR52B4, OR5D18, OR9K2, OTOG, PAG1, PBRM1, PCDH17, PCDHA1, PCDHA12, PCDHGB4, PDE4C, PDPR, PDXDC1,
PIAS1, PIK3R3, PKP4, PLA2G4D, PLB1, PLCB4, PLEKHO1, POLRMT, PPP1R12A, PPP1R12B, PRAG1, PRAMEF1, PRDM12, PRG2, PROX2, PRPF40B, PRR12, PRSS36, PRUNE2, PTEN, PXDN, PXDNL, RAG1, RALGPS2, RAPGEF4,
RAPGEF5, RC3H2, RGL1, RIOX2, RNF222, RTEL1, RTN4, RXRA, RYR2, SDK1, SEC16B, SESN2, SFTPD, SHF, SLC17A9, SLC1A3, SLC22A16, SLC35E3, SLC4A2, SLC6A17, SLIT3, SOHLH1, SPTBN5, STAB1, STOX2,
SUSD4, SVOP, TAF4, TARS1, TBKBP1, TDRD12, TDRD5, TENM4, TESK1, TGM4, THADA, THUMPD2, TLR8, TMEM215, TMEM222, TMEM39B, TNNC2, TOP1MT, TOX3, TP53, TP53I3, TPK1, TRAP1, TREX2, TRMT10A,
TRPM1, TSHZ1, TTYH3, TWF2, TXLNA, UACA, UBE2E1, UBE3A, UGT2B10, ULK4, UNC13D, USF2, USH1G, USH2A, USP43, WDR19, WFDC8, WNT7B, XIRP1, ZBTB38, ZC3H3, ZFP37, ZMYM5, ZNF135, ZNF419,
ZNF598, ZNF618, ZNF765, ZNF93
